response to radiation
Saccharomyces cerevisiae S288C, Gene Ontology annotations

Any process that results in a change in state or activity of a cell or an organism (in terms of movement, secretion, enzyme production, gene expression, etc.) as a result of an electromagnetic radiation stimulus. Electromagnetic radiation is a propagating wave in space with electric and magnetic components. These components oscillate at right angles to each other and to the direction of propagation.

Identifier: GO:0009314
Synonyms: response to electromagnetic radiation stimulus; response to radiation stimulus
Parent terms: is a response to abiotic stimulus
Child terms with annotated genes: response to light stimulus (9); response to ionizing radiation (1); cellular response to radiation (9)
Aspect: biological process
Evidence codes: IBA biological aspect of ancestor

Genes annotated directly (1):
- RAD30 (DNA-directed DNA polymerase eta): involved in, IBA

Further genes annotated to more specific terms (10):
ELC1, RAD16, DDC1, RAD14, CUL3, PHR1, RSC2, RAD7, CRZ1, MIG3
